Relations of Homo sapiens TCEA3 in curated interaction databases, through Pathway Commons

TCEA3 interacts with DDX39A (BioGRID) [PMID 32393512]; LEO1 (IntAct/BioGRID) [PMID 32296183]; RAF1 (BioGRID) [PMID 36244648]; RPH3AL (IntAct/BioGRID) [PMID 21988832]; SAV1 (IntAct) [PMID 22570112]; TCEA1 (BioGRID) [PMID 33961781]; USP47 (BioGRID) [PMID 34630087]; ZRANB1 (BioGRID) [PMID 35944360].